# increased transcription of pheromone response gene mRNA during vegetative growth

Organism: Schizosaccharomyces pombe
Source: PomBase single-locus phenotype annotations

A cellular process phenotype observed in the vegetative growth phase of the life cycle in which transcription of pheromone response genes is increased. Pheromone response genes are normally transcribed in response to a pheromone stimulus.

Genes whose perturbation gives this phenotype (2):
- mam2 (pheromone p-factor receptor Mam2): mam2-N127A (amino_acid_mutation, Not assayed or wild type, reporter gene assay) PMID:15580593; mam2-Q256L (amino_acid_mutation, Not assayed or wild type, reporter gene assay) PMID:15580593; mam2-P261L (amino_acid_mutation, Not assayed or wild type, reporter gene assay) PMID:15580593; 3 more
- map3 (pheromone M-factor receptor Map3): map3delta (deletion, reporter gene assay) PMID:7975894

Identifier: FYPO:0004565
Synonyms: increased transcription of pheromone response gene RNA during vegetative growth
Parent terms: is a increased transcription during vegetative growth
